# decreased leukocyte cell number

Organism: Rattus norvegicus
Source: Rat Genome Database, Mammalian Phenotype annotations

reduction in the number of nucleated cells of the myeloid or lymphoid lineages, found in blood or other tissue

Genes whose perturbation gives this phenotype (2):
- Fh (fumarate hydratase): PMID:27556703
- Il2rg (interleukin 2 receptor subunit gamma): PMID:20111598

Further genes annotated to more specific terms (15):
Atm Ahr Rag2 Kit Cd247 Lrrk2 Dpp4 Csf1r Pon1 Rag1 Il1rl2 Il15 Ighm Cftr Lep

Identifier: MP:0000221
Synonyms: decreased leucocyte count; decreased leukocyte count; decreased WBC count; decreased WBC number; decreased white blood cell number; reduced leucocyte cell number
Parent terms: is a abnormal leukocyte cell number; is a decreased hematopoietic cell number
Child terms with annotated genes: decreased monocyte cell number (2); decreased granulocyte number (4); decreased macrophage cell number (2); decreased lymphocyte cell number (14)
